Organism: Rattus norvegicus
Source: Rat Genome Database disease ontology annotations
Evidence codes: ISO sequence orthology

Genes annotated directly (1):
- Tfg (trafficking from ER to golgi regulator): ISO from OMIM; ISO from ClinVar PMID:17576681

Disease: hereditary spastic paraplegia 57
A hereditary spastic paraplegia that has material basis in mutation in the TFG gene on chromosome 3q12.
Identifier: DOID:0110809
Synonyms: autosomal recessive spastic paraplegia 57; autosomal recessive spastic paraplegia type 57; SPG57
Parent terms: is a autosomal recessive disease; is a hereditary spastic paraplegia
